Organism: Macaca mulatta
Source: Gene Ontology annotations
Aspect: biological process
Evidence codes: IEA electronic annotation

Genes annotated directly (1):
- ITGAD (integrin subunit alpha D): involved in, IEA

GO term: positive regulation of endothelial tube morphogenesis
Any process that activates or increases the frequency, rate or extent of endothelial tube morphogenesis.
Identifier: GO:1905956
Synonyms: up regulation of endothelial tube morphogenesis; up-regulation of endothelial tube morphogenesis; upregulation of endothelial tube morphogenesis
Parent terms: is a positive regulation of multicellular organismal process; is a regulation of endothelial tube morphogenesis; is a positive regulation of morphogenesis of an epithelium
Regulates: positively regulates endothelial tube morphogenesis
